mitochondrial outer membrane
Candida dubliniensis CD36, Gene Ontology annotations

The outer, i.e. cytoplasm-facing, lipid bilayer of the mitochondrial envelope.

Identifier: GO:0005741
Synonyms: mitochondrion outer membrane; outer mitochondrial membrane; outer mitochondrion membrane
Parent terms: is a mitochondrial membrane; is a organelle outer membrane
Aspect: cellular component
Evidence codes: IEA electronic annotation

Genes annotated directly (2):
- CD36_01370 (uncharacterized protein): located in, IEA
- TOM40 (Tom40p): located in, IEA
